Curated Gene Ontology annotations of one organism
Evidence codes: ISS sequence or structural similarity

glycerol metabolic process (biological process, GO:0006071)
- glpK (Glycerol kinase): involved in, ISS

glycerol kinase activity (molecular function, GO:0004370)
- glpK: enables, ISS

Organism: Leptospira biflexa serovar Patoc strain 'Patoc 1 (Ames)'
